# HMCB

Organism: Homo sapiens
Source: Harmonizome dataset CCLE Cell Line Gene Expression Profiles
Set type: cell line
Association: gene-cell line associations by differential expression of gene across cell lines
Measurement: gene expression by microarray

High expression (357):
FAM216B, ADCY2, SCARF2, PNLIP, GATA4, FLT1, GALR1, FST, KCNQ3, CUL4A, ISCA1, CREM, POLR2F, NOL12, DHX36, RPS19BP1, IGSF21, FAM9B, ANKS1B, DACT2, BARX2, MTMR9LP, LRRN1, FRMD7, CDH19,
CLEC12B, MOG, NLGN1, B3GAT1, ANKRD54, LDB2, PRKAR1A, GAK, TRPV2, PARD3B, RSRC1, TOMM22, TTL, JOSD1, FOXC2, ADARB2, CHRM5, PCDH10, GNAL, OPCML, WSCD2, OPN5, PRB1, CNST, PCTP,
TNFSF8, SLC6A12, FZD3, SZRD1, CRKL, TCEAL8, LINC02905, RAE1, SYNJ1, MIEF1, SEZ6L, PLAC4, NEUROG2, COL11A2, SOX8, KCNIP1, HCCAT5, PTGDS, H1-9P, FUS, LOC100507351, ZNF611, RBBP8NL, FGFRL1, CIMAP1C,
ILKAP, TMEM255B, AK8, KIF25, DLGAP2, COLEC10, SORBS1, PCID2, SNRK, DDX3X, GLI2, COL11A1, ZNF74, UBTD2, CADM4, TNRC6C, IL18R1, LRCH3, SLC35F3, NEU4, RNF144A, MRO, NLGN4X, AGAP3, BIN3,
KLHL22, TRIM58, LMBRD1, PCDHB5, AGFG1, THAP7, GSTA3, GLYR1, PFDN4, LZTR1, LRRC4B, GIPC3, GPR83, GCAT, RHEB, ADRA1B, PCDHB18P, RPS6KC1, KBTBD2, SLITRK3, HS3ST2, CLDN20, JAM3, CRYBG1, ZNF560,
NPTX2, PBK, CD55, GPAT4, B3GNT7, SNAP29, CUX1, PTPRG, FARP2, ITGA9, TRPM3, BRMS1L, GTF2I, OTOGL, DCTN6, LINC00312, ASAH1, SGCZ, STAT5B, C1orf198, MAGEB18, SGK1, YTHDF2, TBC1D2B, ERFE,
TBL1X, COL9A1, CSNK1E, GATA5, CD200, TBX18, ODC1, SSU72, ZC2HC1A, AGAP1, SLC7A2, RANGAP1, FAM135B, TP53I13, PLK1, CLCN2, ATP1B3, TNFRSF19, CNDP1, GINS4, GRK5, POP1, ZNF536, PTPDC1, AFDN,
RNF130, XYLT1, EIF3L, XXYLT1, CLN8, MGC16025, SSUH2, RHBDD2, PI4KA, DHX9, PCK1, TAB1, LOC100506388, GSC, CHL1, DNAJB11, RPRD1A, UBXN2A, MAF, NFYA, STXBP5, MIR9-1HG, ENKUR, PCDHB8, PDXP,
PDE3A, ZHX2, ASZ1, FAM43A, HR, LOC284561, LOC93432, EXOSC10, BMPER, PCBP4, TNKS, EN2, PDIA4, LMCD1, SMC4, RIMS1, C1orf105, PRKCZ, ARHGEF10L, CHADL, GRM3, TCF7L1, SOX5, UTP20, TAS2R1,
SCARA5, EPB41L3, VASH1, CA5BP1, KCNQ5, TRIM62, PMP2, DHX35, FBXL7, GTPBP1, FGF9, ABCB4, MOXD1, PLCG1, QDPR, PLXNB3, IL33R, DOCK4, FXR1, TAGLN2, PARP8, CD96, ANKRD29, IRS2, PIMREG,
PAX9, P2RY1, SLITRK2, NR4A1, FAM89A, REEP4, ATP6V0A4, LATS1, AMER2, LIFR, C8orf33, ONECUT1, ACTL8, ZBTB38, RP9, SOX11, ITIH5, SHOX2, SOX10, ARL6IP6, CNOT9, RFTN2, EXTL3, LRRTM2, ADAMTS17,
RBX1, MLLT1, TMEM132D, SLC44A1, BEX4, SLC24A4, DBR1, PIP5K1A, SLC1A1, PMF1, HTRA2, MAGI1, PLAAT5, USP13, PIEZO2, PHF14, ZNF3, MTHFD1L, PAX3, EVI5, TEKT3, CCDC68, CNP, SNAI1, CDYL2,
TMEM44, RBMXL1, DCHS2, EGLN1, STK25, CSGALNACT1, AP4M1, RORB, LOC541472, CBY1, CDH13, FAM124A, ANKRD6, HMG20B, MTMR9, CDK18, AASS, RBL1, SSR2, CTH, RALY, TCF24, SEC14L2, PMP22, MCAM,
C9orf72, UBE2J2, PGR, SHISA2, SDF2L1, CMTM5, ENY2, ARNT2, SYNGR1, GRM8, WSCD1, UBE2I, ARF1, NRG1, COL9A3, MRPL47, TCEAL7, MANF, SGIP1, GK5, RHAG, HSP90AB1, C2orf72, SH3PXD2B, PCDHB11,
SEMA4C, TRIM48, TMC1, LPL, ERN1, XPO7, BAALC

Low expression (796):
ZNF80, PANX3, GPR4, EEF1AKMT1, NR0B2, RHBDD1, SPNS3, KCND1, DCAF4, OPRPN, SPTBN4, RHO, CRTAC1, GRIN2D, CLEC4D, MELTF-AS1, LOC154872, WDR88, LOC284798, CD1D, SERPINA12, PADI4, PTK6, PLCZ1, SAMD10,
PCDHGB6, SNX32, MYLK2, CHCT1, TEX101, MS4A5, CLEC4G, ABCC12, RAMP2, KLF14, C3P1, LOC100505658, RASL12, PRLR, MAOB, DNAH17, KCNK17, ELAPOR1, CD177, DAB1, STAT4, IGSF5, ST6GAL2, KIF5A, LOC100130815,
LOC285593, ABCG4, LMOD1, KRT27, ITIH2, HCN1, TMEM86A, PRR23E, RFESD, AAA1, GPX5, GCSAM, NSG1, SASH3, DNAH12, CCL23, GCLC, AQP6, VPS35L, ALOX12, KRT36, C1orf94, CARMN, PDE6G, HSPA1L,
TMEM42, APOL4, XKRX, LOC253044, CXCL9, CORO6, SFTPA2, CLEC12A, LINC01816, PNMA3, ITGAD, LVRN, OR7A17, CSN1S2AP, PREX2, HMCN2, KLRB1, TEK, ADA2, SLC26A9, SLC34A3, SPANXA2-OT1, TNP2, LILRB5, GFRA3,
LHX8, NEURL2, KRT72, KLK2, OR5I1, PRSS1, BHMT, AICDA, DSCAML1, PRR32, LOC100507384, LOC100506679, FGR, GTSE1-DT, ZXDA, SYNGAP1, RNF212, TMEM40, LINC00309, KCNN1, SOX18, PROX1, MIR4500HG, USF2, ATP6V0D2,
AQP4-AS1, XIRP1, CD300LG, RNF215, KASH5, CASQ2, PEX39, KCNIP4, ALPL, RANBP3L, SPAG6, LOC100506725, LOC100507156, SLC24A2, PDE4C, C2orf15, UBB, NLRC3, CD19, SOX30, ALPG, FILIP1L, SCN10A, ZDHHC19, C6orf58,
PCSK2, APOH, IL40, APH1B, IER5L, KCNJ13, GLYAT, HLA-DRA, CERS3, ABCA9, ACOT6, TINCR, SPEM1, OLFML3, SLCO1B1, CEACAM8, OPRM1, CT83, CLIC3, COL6A6, PDE11A, FAM131B, MUCL3, SLC14A2, RNASE1,
CCL19, DNAJC5, F2RL2, MARCHF11, WAS, TAAR9, HLA-DOA, ADH1C, TMEM74B, IGKC, KIT, EBI3, MYH13, THPO, MCMDC2, BCL6B, RDH12, VMO1, GLIS3-AS1, BANF2, GYPB, GRIN2B, MC2R, MDS2, CYP11B1,
LRRN2, NECTIN1, PLPP7, NUTM1, OSBPL2, CEACAM7, FCHO1, HAMP, EDN2, NOXRED1, MOGAT3, NEURL1, IL1RN, NME8, SERPINB12, SLC11A2, ARHGAP25, WDR81, CHST15, CPNE4, MORC1, ANK1, CSNK1G2-AS1, TM4SF4, PYY2,
C3orf49, CES3, OR8D1, ZNF280D, ERVW-1, GNAO1-AS1, GTSF1, TCN2, IRAG1-AS1, GABRA4, TSPO2, SULT1B1, SYNPO2, ASCL1, CPLX3, TPD52L2, GPR12, TTC27, KCNA1, LOC100506797, NOS1, CDK20, BMP8A, DOK5, DNAJB8-AS1,
KRTDAP, RAG2, CLDN19, ATCAY, FGF11, C1orf74, GARIN4, KCNC1, KCNN3, OR51I1, CER1, TDRG1, CADM3, MTSS1, KRTAP5-9, KLK12, LCA5L, ATP1B2, PGLYRP4, BBS1, FAM167A-AS1, OR3A1, FASLG, RASL10A, LY6G6D,
LEFTY2, CLCA2, LMO1, HTR3C, AFM, LOC100631378, SRY, CFAP52, PILRA, POU2AF2, SLC2A11, TP53INP1, CCDC87, MORN5, TRIM50, NSD1, KRT71, RTP3, FUT4, OR5P2, STAB2, UNC79, PRAG1, CAV3, SGSM1,
CECR2, HCN4, FBXO4, TRAV17, APOA1, PLCXD3, FRMPD3, BMP15, TMEM252, C15orf62, SPINT3, NPBWR1, DOK7, TRBV7-3, CLDN7, PRSS33, ITGAX, WFDC10A, NYAP1, DEUP1, SIRPB1, FOXA2, HRG, ZACN, DKFZp434L192,
STN1, PSG1, ZNF248, NTSR2, C22orf31, BTNL3, SYT6, SNHG28, BDKRB2, AKAP19, KCNE4, LOC284379, DEFB118, NXF5, LRRC61, DNAH1, TRIM67, HLA-DQB2, ALPP, TNR, SLC22A12, SULF1, TRPV1, SIPA1L3, TNS1,
ADAMTS9-AS2, SLC4A9, CAMK2B, LOC100505549, SV2B, DDN, FPR1, C16orf78, DUSP18, DRC1, MEP1B, THBS2, ZIC5, RASSF9, SLC22A6, KIRREL3-AS3, CCIN, TEX47, TMEM196, PLEK, CTAG2, AQP9, MEOX2, TMPRSS4, ACSM5,
MBL1P, OR52A1, SLC9C2, MYOM3, PTGER1, KRT25, OR52D1, TMEM190, VSX1, CFAP97D1, KCNS1, AMER3, KLHDC7A, CFI, MPO, BRDT, SPATA31F2P, CALCOCO1, LOC100506371, LOC100505918, INMT, ODAD1, CFLAR, ADORA2A-AS1, LMOD3,
CTAGE11P, ESYT3, MS4A8, CRYBG2, KLHL3, PAX2, PRSS54, ZC2HC1C, RNF32, DSG3, PICSAR, FATE1, LRRC74A, PKD1L1-AS1, CFAP157, YTHDF1, ADPRHL1, SIGLEC10, KCNA5, GSE1, IL2, LOC284294, KCNQ1, UBA7, MPV17L,
CD74, NAAA, TRAV39, JPH2, RDH8, FIBCD1, FGF1, PITPNM2, IGSF11-AS1, C17orf67, MAGEL2, CHRNB3, SLAMF9, MYOZ2, CTSG, GRIA3, ADAP2, ALOX15B, ZSCAN1, CLIC5, CDX4, FGF3, GALNT15, LOC729506, KMO,
HOXB13, C10orf71, ARL9, LINC00851, C15orf32, ENDOV, NKAIN4, LOC100130331, CEP89, ACOT8, FBXO39, CLEC4E, CATSPERG, NPHP3-AS1, LOC401176, WFDC12, TTC21A, MAP1A, FLJ31104, WNT10A, TAAR5, OR2J3, H1-8, LRRC18, FNDC5,
CD53, CFAP68, FLNB-AS1, CCR4, PIK3IP1, IL10RA, RBP4, RSPH1, TP53TG5, DKFZP434A062, H2AC15, NOBOX, HOXD13, CECR3, SP140, KRT75, P2RX2, LOC100505851, ULK2, SLCO2A1, PEX11G, FOXH1, SYNE4, ADAM32, UPK1B,
RFPL1S, DDR2, CD274, CCDC83, ADAM20, EVX1, CCR5, CABP4, MRGPRX4, PLXDC1, LOC100507330, SPATA31G1, KRT81, SDR16C5, FLJ35816, RBP5, OIT3, ADH1B, TBC1D21, PCBP1-AS1, LOC100505609, LINC00184, KBTBD12, DPP4, GRID2,
ANKRD65, LOC339975, GPR156, SRGAP3-AS2, DIDO1, CD68, VTCN1, GPR62, DMRT2, CELF5, AMBP, PRORSD1P, HTR4, SPZ1, ZBTB47, SFRP4, INPP5D, PLIN5, P2RY2, GH2, KCNH5, FZD4, TACR1, PLA1A, TEKTL1,
PLAAT2, POU2F2, SPICE1, ALS2CL, LDB3, LOC286114, ASCL2, NUDT16L2P, SSPOP, FGF16, ADGRL3, MIXL1, CFAP95, LOC100130502, ACKR1, ENAM, KRTAP3-1, SFTA2, GSDMC, SLC23A3, CAMP, ZNF22-AS1, CPZ, SLC17A3, DMBX1,
GREB1, LOC389332, ARMC12, CARINH, MEIOC, APOBR, SERPINB4, PTPRE, BIN2, GUCY2F, ARHGEF38, FHL5, SLFNL1, RTBDN, UPK1A, TMEM72-AS1, MSANTD1, ANGPTL6, FRMD1, NKX2-1-AS1, FHAD1, ABCC13, CORO2B, WBP2NL, OFCC1,
OR1F1, NMUR1, ENOSF1, EGFR, RIC3, OR10J1, LOC645188, TMEM185B, MMP28, CCL11, FRRS1L, JADE2, ITIH6, MESP2, PDPN, MYEOV, IQUB, CDK5R2, HPN, MFSD6L, RASGEF1A, OR7A5, ATP8B5P, ARL10, BSND,
RARRES2, IRAK2, PSD4, LINC02873, ATP1A2, PRDM14, GABRB1, OGDHL, TBX1, CCM2L, APOA2, FGD2, MMP19, GPR84, CCDC85B, TTTY10, TSSK2, C4BPB, OR12D3, KDM2A, WNT11, HOXD12, LOC100507530, ZNF32-AS3, CHMP4A,
NKX2-1, SLC16A11, SP7, NTN5, BAIAP2, BPIFA3, CSNK1A1P1, IL16, CHAD, BPIFB2, SPRN, DCC, KCNK12, CLDN9, KRTAP4-9, MINK1, IL13RA2, GJA4, FTCD, ZFP42, MIR1-1HG, CEBPA, HBM, SERPINB11, CASZ1,
TMEM216, LOC100507443, AACSP1, DNM3OS, ZNF503, DEFB127, B3GNT4, CXCR5, ZSWIM3, CXCR6, LOC100506071, GRHL2, SLC5A11, LY6G6C, ADGRE3, SULT2B1, GRPR, ATN1, KALRN, VAPB, KCNH3, POP4, GRIN3A, ADCY5, SMPD3,
KCNB1, GRID1, LINC00051, SHH, ELMO1, S100A7A, STARD8, RIMKLA, IGDCC3, ZGLP1, SAMD3, SOAT2, ARHGAP26, ATG2A, MYT1, LOC100506319, CFAP73, RAB22A, TSPAN1, GGTA1P, TRAV26-2, RAET1E, FYCO1, PLA2G12B, NEUROD6,
SAXO5, ACTL6B, LOC285740, STUM, CMKLR1, LOC100507642, PLCXD2, RASGRF1, FGF10, UGT2B17, C2, MMP24, CCDC169, CLPS, PIPOX, CLEC7A, CASP12, YBX2, GOT1L1, CYGB, ZNF485, DNAH3, OXCT1, ARFGAP1, NLRP11,
NSUN6, TMEM225, IQCH, ENTPD2, LINC01547, CCDC63, GRHL3, PTPRT, POU4F3, HAPLN1, NGEF, SULT1A2, SIRPG, ATP1A3, SALL4, SIGIRR, PECAM1, TXNDC2, TMC4, LOC100506122, CST4, CD79A, ZNF239, SHISA9, BCL2L10,
BCL9L, IDO1, FHIP1A, GAPDHS, PSD2, SLC9A7, CCDC13, SLC6A17, PLA2G3, DPEP2, DNAH6, PIK3C2G, LOC221122, CCDC42, KCNH6, LOC284632, HPGDS, ALDOB, ROBO4, DNAJC21, TYRO3P
